Organism: Homo sapiens
Source: Human Reference Atlas ASCT+B tables
Organ: allen brain
References: Bakken, Trygve E et al. 2021. “Comparative Cellular Analysis of Motor Cortex in Human, Marmoset and Mouse.” Nature 598 (7879): 111–19. https://doi.org/10.1038/s41586-021-03465-8.; https://doi.org/10.1038/s41586-021-03465-8

Gene markers (2):
VCAN, STK32A

Cell type: Oligo L2-6 OPALIN FTH1P3, allen brain
Located in: Primary motor cortex
